GO term: histone H3K9me2/H3K9me3 demethylase activity
Species: Aspergillus nidulans FGSC A4
Database: Gene Ontology annotations
Description: Catalysis of the removal of a methyl group from a tri or a dimethyl-lysine residue at position 9 of the histone H3 protein. This is a dioxygenase reaction that is dependent on Fe(II) and 2-oxoglutarate.
Identifier: GO:0140684
Synonyms: histone H3-tri/dimethyl-lysine-9 demethylase activity
Parent terms: is a 2-oxoglutarate-dependent dioxygenase activity; is a histone H3K9 demethylase activity
Aspect: molecular function
Evidence codes: IEA electronic annotation

Genes annotated directly (1):
- ANIA_01060 (protein kdmA): enables, IEA
